Structure: M.vlpaapa nucleus
Species: Caenorhabditis elegans
Database: WormBase anatomy annotations
Description: nucleus of pedigree M.vlpaapa
Identifier: WBbt:0002213
Parent terms: is a nucleus; is a Nucleus; part of M.vlpaapa

Genes expressed here (1):
- sem-2 (Transcription factor sem-2): WBPaper00038130
